Organism: Mus musculus
Source: ChIP-Atlas target genes
Method: ChIP-seq peaks within 1 kb of the transcription start site, averaged over public experiments; at most 1,000 genes are listed

Genes ranked by mean peak score (1000):
Usp2, Cks2, Zfp292, Cyrib, Ifih1, 0610030E20Rik, Nr4a2, Oasl1, Gatd1, Zc3h6, Rnf4, Mcmbp, Asmt, Wwc2, Zfp868, Cabin1, Sox12, Ppp1r3e, Grk5, Pex2, Mief2, Pcid2, Cul4a, Slc60a2b, Hsdl1,
Dnaaf1, Myo1b, Narf, Lmna, Tceanc, Slc25a39, Caprin1, Arhgap23, Fcna, Pcm1, Ppm1e, Naglu, Sec31a, Mpc2, Dcaf6, Repin1, Deptor, Usp51, Nfic, Agpat5, Ttc32, Fam53b, Glyctk, Mpc1, Abhd15,
Zyx, Zfp141, Gnpda1, Plin5, Slc51b, Zbtb46, Nudt18, Slc35d1, Nt5dc3, Mast4, Sema4b, Osbp, Rap1a, Zfp706, Ctsb, Sod2, Epha1, Pdcd2, Gsta4, Rwdd3, Rtn3, Pheta1, Hjv, Tubb6, Hjurp,
A730008H23Rik, Rock2, Inhbe, Hmgcr, Emx2, Dpy19l1, Zfp874b, Atp1b3, Dhdh, Cfl1, Chic2, Ccdc57, Ppm1l, Ifrd2, Trpm7, Exoc6b, Ints3, Fasn, Tmem120a, Dusp3, Steap3, Rmnd1, Dcph1, Top6bl, Erlin1,
Hbegf, Aldh1a2, Phlpp1, Dbndd2, Tbc1d22a, Morc3, Cdc42, Rbm15, Paip2b, C3, Usp32, Card10, Snx17, Eif2b4, Gm10509, Ell2, Napa, Dnajb9, Ttc39b, Nek7, Zfp260, Gtf2a1, Ubl3, Kpna3, Phip,
Vmn2r4, Atl2, Chct1, Raver1, Zfp983, Cnnm3, Slc25a25, Naif1, Pknox1, Rbpms2, Gpd1, Apbb2, Sipa1l2, Osbpl5, Vma12, Slc25a47, Poldip2, Plpp2, Tdg, Camta1, Gpbp1, Cdc42bpb, Topors, Tzmp1, Cdc6,
Zbtb44, Irak1bp1, Traf2, Nck1, Epb41l4b, Zfp282, Cibar1, Ist1, Maea, Wbp4, Elf1, Plin2, Atosa, Gcnt2, Zdhhc12, Pcnp, Tsku, Mogs, Zfp236, Pomt2, Gstz1, Phka1, Sfmbt1, Cyb5r4, Phaf1,
Rgs16, Prep, Etf1, Zfp354a, Pkia, Rbm27, Eif2b2, Muc21, Map7d1, Oxa1l, Tmub1, Cmtm8, Atp8b1, Mink1, Pus10, Tektl1, Rab40c, Zfp33b, Myl6b, Rhob, Sec61a2, Lifr, Tubb2a, Mtpap, Nr2c2,
Dph6, Ptprk, Cabcoco1, Sri, Plec, Dsc2, Rnf130, Rhou, Zscan26, Ndufb6, Gas2l1, Pgm1, Tmem106b, Jup, Dph7, Chd1l, Zfp809, Ptov1, Tagap1, Sdha, Ccdc127, Cyp20a1, Qsox2, Rab3il1, Arsa,
Dhtkd1, Tbl2, Rcn2, Serinc5, Daam1, Nectin3, Spred2, Kmt2b, Grtp1, Gmfb, 2900026A02Rik, Slc25a33, Eif4a1, Scyl2, Ninj1, Rin3, Tbl3, Cep43, Rcc1l, H3f3a, Hagh, Fahd1, Tpd52l2, Ndufa10, Pcx,
Glul, Cnn3, Yipf3, Polr1c, Nisch, Snx13, Simc1, Zfp759, Nfu1, Shroom1, Flad1, Chchd1, Arhgap42, Cyfip1, Ubr4, C1qbp, Spata33, Chmp1a, Asgr2, Zfyve27, Cox7a2, Gatad2a, H2-L, H2-D1, Lcat,
Lmbr1l, Ifnar1, Ube2d1, Rnase4, Ang, Bcl2l13, Zfp36l1, Pemt, Larp4, Coq10b, Nr0b2, Magi3, Pam16, Zfp438, Nme3, Zbtb42, Herc3, Serbp1, Nhlrc2, Dclre1a, Ppard, Tango2, Acot12, Suox, Edc3,
Il3ra, Ddx6, Ywhab, Gtf2b, Tmem131l, H2-T5, Usp31, Slx1b, Cebpb, Bola2, Pdcd4, Tns2, Tpst2, Uros, Bccip, Tank, Marchf5, Cpeb3, Rasl11b, Armc8, Mx2, Irs3, Lrrc58, Fzd5, Ilkap,
Cyhr1, Wdtc1, Gsap, Rprd1a, Sned1, Pde8a, Tsen15, Zfp874a, Acad12, Rtl9, Atxn7l1, Cep170b, 4833439L19Rik, Necab2, Ppp1r12a, Zfp770, F10, Zmym5, Psmc3, Dnajc3, Gns, Rhobtb3, Pcsk5, Zfp384, Safb2,
Safb, Gpr137, Bad, Sun3, Gm11992, Pigg, Rmnd5a, Rbp4, Tmem86a, Fmn1, Aifm1, Snx21, Mkln1, Msl2, Klf10, Akr1b7, Rab33b, Rexo5, Eri2, Rgl3, Shpk, Ctns, Fkbp11, Rabgef1, Vmp1,
Ptrh2, Ppp4r1, B3gat3, Ncoa4, Bin1, A430005L14Rik, Tmem59, Tceanc2, Cdkn1b, Tomm5, Mvb12a, 4930524B15Rik, Pkp4, Eef1a1, Mybl1, Impact, Pxdc1, Pgpep1, Ttc36, Mvd, Otud7b, Csnk1e, Timm23, Parg, Gdi2,
Zbtb8a, Ptpa, Crat, 9930012K11Rik, Spg7, Tgfa, Hsdl2, Map3k21, Hhat, Pard3, Adprh, Kcnc3, Mgat3, Mcfd2, Ythdc2, Gpr107, Zmym2, Rnf103, Clybl, Peli1, Habp4, Fam174a, Zc3h8, Tns3, Cpne2,
Esyt2, Igfbp2, Etnppl, Igfbp1, Tlcd1, Mospd3, Dctn1, Ubald1, Usp10, Klf3, Caskin1, Atg5, Arhgdia, Yes1, Qrich1, H2-T13, Marchf8, Hacd3, Slc68a2, Cdr2, Xkr8, Cry1, Dedd, Spata2l, Pttg1ip,
Hyou1, Clcn2, Lrp5, H2-Q10, Reep6, Pcsk4, Sema3b, Elob, Atad2, Mlf2, Sbk1, Smc5, Fam20b, Dlat, Ube3c, Sfi1, Cnot8, Tmem266, Pxylp1, Ppcdc, Sptlc2, 2300009A05Rik, Rnf6, Senp5, Ndrg2,
Per3, Itpkc, Abcb11, Ikzf4, Cars2, Smap1, Slf2, Cisd3, Miip, Fv1, Qtman, Tm2d2, Map1lc3a, Adam9, Birc6, Marcks, Mtfmt, Gtf3c6, Tent5a, Cbs, Plscr1, Arid4a, Mertk, Prkcz, Gtf3c1,
Katnip, Cyth3, Faf1, Fhip2a, L2hgdh, Dmac2l, Sqor, Carm1, Lmnb1, Tmem147, Pald1, Osbpl2, Apoa5, Ndst1, Tert, Slc17a4, Csrnp1, Dusp23, Pip4k2b, H2-K1, Josd1, Mier2, Nrf1, Nr3c2, Atp1a1,
Ncoa7, Nudt9, Rnf123, Prkar1a, Dffa, Tesk2, Rsrp1, BC029722, Prxl2b, Ttr, Septin9, Ibtk, Hccs, Gm15246, Osgin1, Cop1, Bri3, Ipmk, Rab10, Cycs, Tmem37, Polr3e, Tgfbr1, Zfp148, Zfand2b,
Pnpla3, Zfp106, Siral2, Ado, Zfp319, Usb1, Chtop, Setd1b, Cic, Chrd, Kif20b, Rab11fip1, Spast, Tspan4, Smad7, Vkorc1l1, Slc25a22, Rgs12, Mycbp2, Itga5, Herpud1, Mtarc1, Tmem267, Oard1, Nfya,
Ddhd2, Irak3, Park7, Wdr27, 1600012H06Rik, Zbtb16, Vwa8, Zfp267, Rarg, Gtf3c4, Ddx31, Zfp280b, Mal, Wbp1, Ssh3, Lgals3bp, Ttpa, Vkorc1, Trim14, Pgls, Aldh1l1, Rps27l, Aass, Zfp595, Kif1c,
Inca1, Tmem98, Marveld1, Pim3, Prkab1, Pabpc1, Tubg1, Retreg3, Frzb, Dnajc22, Ablim3, Septin2, Pcyt1a, Hdlbp, Trp53inp1, Nars2, Ca5a, Rabepk, Pbld1, Insig1, Slk, Gpc4, Hmgn1, Hspa14, Cdnf,
Preb, Ube2f, Cpne8, Creb3l3, Sdf2l1, Dll1, Gadd45a, Rasgrp2, Washc4, Cyth1, Zfx, Tob1, Golt1a, Kcna7, Fbxo3, 4931422A03Rik, Man2a1, Arsg, Strip1, Seh1l, Limk2, Dnajc21, Snap29, Pi4ka, Rab6a,
Dusp22, Hspa5, Trhde, Nampt, Plekhh3, H3f3b, Tomm20, Thsd1, Slain2, Odf2, Snx6, Aldh2, Prr3, Gnl1, 4930438A08Rik, Pdlim5, Gid8, Dido1, Setd5, Gstk1, Smco4, Junb, Ttll4, Errfi1, Zfand5,
Eif3d, Ehhadh, Aig1, Pcca, Nutf2, Arid5a, Alms1, Egfr, Ints1, Amotl2, Adss1, Hgs, Atxn1, Arl16, Kdm1a, Jmjd1c, Ung, Nagk, Myrf, Sptssa, Eif4h, Lrch1, Urah, Pcyox1, Cpeb2,
Tcerg1, Eif4g2, Paxip1, Rbms1, Aox1, Cs, Rfwd3, Cox20, Zfp790, Ttc39c, Crp, H2ax, Amd2, Amd1, Ankrd33b, Sesn1, Gsto1, Gls2, Cep57l1, Tsen34, Slc22a5, Mboat7, Slc27a4, Zfp771, Mtmr4,
Cd82, Pdp2, Zranb2, Qdpr, Dsg2, Slc37a2, Sfr1, Vdac2, Zpr1, Nnmt, Slc35a5, Atg3, Mapkapk3, Inf2, Pim1, Zbtb7c, Pwwp3a, Aebp2, Kctd12, Ptges3, Katnb1, Psmb3, Prr14, Cebpa, Gk,
C9orf72, Zbed4, Usp37, Slc2a8, Cnot9, Tmem160, Serf2, Pkmyt1, Pip4p1, Letmd1, Ccne2, Hhex, Galm, Prkrip1, Hspa8, Ifnar2, Dusp28, Vasn, Mier3, Dync1li2, Ptp4a1, Elf2, Calm1, Znhit1, Plod3,
Luc7l2, Atxn7l3, Gpat3, Sorbs3, Cdkl1, Trpc1, Sirt1, Polr3gl, Gclc, Atp8b3, Atf3, Rusc2, Appl1, Coq10a, Socs2, Mob3c, Ubc, Mia, Ints6, Tyw5, Maip1, Cdc16, Zfp568, Grb14, Ube2r2,
Raly, Dnmt1, Sephs2, Lpin3, Itih3, Dlg3, Ulk2, Tmem214, Uba52, Adgra3, Senp1, Pfkm, Map4k4, A530016L24Rik, Prelid2, Map7, Terf1, Ptms, Lrch3, Adh5, Ing1, Gigyf2, Cdkn2aip, Pex19, E030030I06Rik,
Zfp788, Bag2, Ctsl, Ppp1r3c, Fkbp5, Zc3h14, Cldn3, Clcn3, Rpl36al, Mgat2, Stim1, Nsmf, Rnf5, Colgalt1, Ciao2b, Wdr7, Zfp882, Thpo, Smad2, Capn5, Nup155, Rflnb, Zfp318, Med6, Coq9,
Ciapin1, Tmem192, Eif3j2, Eif3j1, Calm2, Zfp963, Srsf7, Gchfr, Smarcd2, Tvp23b, Strn4, Fkrp, Cables2, Afg1l, Strn, Ogfrl1, Nek1, Gab1, Pank1, Stx12, Kdelr2, Garin5a, Emc10, Tlcd3a, Kat6b,
Adgrg6, S100a16, Tymp, Spin1, Orai3, Atg101, Rnf38, Zfp951, Cldn34c1, Opa1, Cactin, Sptan1, Prss22, Ablim1, Rassf5, Neurl2, Ctsa, Bnip3, Fam47e, Actn4, Plekhb1, Bcl7b, Phlda1, Rdh16, Gpx7,
Gphn, Tbc1d24, Nod1, H4c4, Ficd, Tfcp2l1, Kat6a, Ppa1, Surf2, Surf1, Fdx1, Derl1, Tektip1, C1ra, Anxa2, Rnf111, Rufy2, Elovl6, Txnrd2, Comt, Igfals, Dlgap4, Bace2, Hnrnpa0, Polr2a,
Sspn, Hpf1, Nfe2l2, BC005537, Appbp2, Zbtb17, Ntmt1, Tmem135, Lamc1, Decr1, Atp5f1e, Jagn1, Frat1, Carhsp1, Zbtb14, Sema6d, Wdr82, Slc19a2, Nfkbia, Ndfip1, Cnot2, Shisa3, Foxo1, Zfp513, Thumpd3,
Pigu, H4c3, F3, Ttyh2, Tpr, Odr4, Gtf2a2, Ube2g1, Col18a1, Ankrd28, Cox6c, Nabp1, Ddhd1, Vps29, Tex22, Rad9b, Ccnjl, Mbnl1, Epha7, Ddi2, Phf12, Glcci1, Ldah, Mrpl12, Etv6,
Wdr19, Traf4, Sinhcaf, Celsr1, Adk, Cimip4, Slc37a4, Ly6c1, Ldha, Amz2, Tbl1xr1, Ccdc88a, Atp6v0d1, Fgd1, Fxr2, Nadk, Utp14b, Acsl3, Lactb, Brd1, Nsd1, Dusp1, Srm, Npr2, Man1a

Factor: Nr1h4 (nuclear receptor subfamily 1, group H, member 4)
